Structure: hypothalamus lateral zone
Species: Mus musculus
Database: Alliance of Genome Resources curated wild-type expression
Identifier: EMAPA:35418
Parent terms: part of hypothalamus
Child terms with annotated genes: lateral hypothalamic area (20); lateral preoptic area (10); perifornical nucleus (2)
Aspect: anatomical structure

Genes expressed here (16):
- Calb2 (calbindin 2): (TS26, immunohistochemistry) PMID:17159139; (TS25, immunohistochemistry) PMID:11060242
- Cygb (cytoglobin): (TS28, RNA in situ) PMID:16899760
- Foxb1 (forkhead box B1): (TS26, knock-in reporter) PMID:9136764
- Gpr50 (G-protein-coupled receptor 50): (TS28, immunohistochemistry) PMID:22860215
- Kirrel3 (kirre like nephrin family adhesion molecule 3): (TS25, RNA in situ) PMID:15908127
- Lmo4 (LIM domain only 4): (TS25, RNA in situ) PMID:10512198
- Neo1 (neogenin): (TS28, RNA in situ) PMID:23457482
- Plagl1 (pleiomorphic adenoma gene-like 1): (TS27, RNA in situ) PMID:11578877
- Plp1 (proteolipid protein (myelin) 1): (TS22, RNA in situ) PMID:7869079; (TS27, RNA in situ) PMID:7869079
- Rgma (repulsive guidance molecule family member A): (TS28, RNA in situ) PMID:23457482
- Rgmb (repulsive guidance molecule family member B): (TS28, RNA in situ) PMID:23457482
- Rtn4 (reticulon 4): (TS28, immunohistochemistry) PMID:22860215
- Tbx3 (T-box 3): (TS28, RT-PCR) PMID:32694784
- Tnk2 (tyrosine kinase, non-receptor, 2): (TS27, RNA in situ) PMID:16750431; (TS28, RNA in situ) PMID:16750431
- Unc5d (unc-5 netrin receptor D): (TS28, RNA in situ) PMID:23457482
- Usp8 (ubiquitin specific peptidase 8): (TS27, immunohistochemistry) PMID:20633544

Further genes annotated to more specific terms (27):
- Bsg (basigin)
- Slc12a8 (solute carrier family 12 (potassium/chloride transporters), member 8)
- Htr1a (5-hydroxytryptamine (serotonin) receptor 1A)
- Ankfn1 (ankyrin-repeat and fibronectin type III domain containing 1)
- Tmeff1 (transmembrane protein with EGF-like and two follistatin-like domains 1)
- Slc17a5 (solute carrier family 17 (anion/sugar transporter), member 5)
- Hcrt (hypocretin)
- Nos1 (nitric oxide synthase 1, neuronal)
- Atrnl1 (attractin like 1)
- Slc17a6 (solute carrier family 17 (sodium-dependent inorganic phosphate cotransporter), member 6)
- Trh (thyrotropin releasing hormone)
- Dmrtb1 (DMRT-like family B with proline-rich C-terminal, 1)
- Crh (corticotropin releasing hormone)
- Mc3r (melanocortin 3 receptor)
- Pmch (pro-melanin-concentrating hormone)
- Epha5 (Eph receptor A5)
- Dmrta2 (doublesex and mab-3 related transcription factor like family A2)
- Htr1d (5-hydroxytryptamine (serotonin) receptor 1D)
- Htr1f (5-hydroxytryptamine (serotonin) receptor 1F)
- Gad1 (glutamate decarboxylase 1)
- Htr1b (5-hydroxytryptamine (serotonin) receptor 1B)
- Tafa1 (TAFA chemokine like family member 1)
- Slc32a1 (solute carrier family 32 (GABA vesicular transporter), member 1)
- Rxfp3 (relaxin family peptide receptor 3)
- Fgf15 (fibroblast growth factor 15)
- Adam11 (a disintegrin and metallopeptidase domain 11)
- Foxp1 (forkhead box P1)
